regulation of centrosome duplication
Homo sapiens, Harmonizome dataset GO Biological Process Annotations 2023

Any process that modulates the frequency, rate or extent of centrosome duplication. Centrosome duplication is the replication of a centrosome, a structure comprised of a pair of centrioles and peri-centriolar material from which a microtubule spindle apparatus is organized. (Gene Ontology, GO_0010824)

Link: http://amigo.geneontology.org/amigo/term/GO_0010824
Set type: biological process
Association: gene-biological process associations from curated gene annotations
Measurement: association by literature curation

Genes (32):
- CEP131 (centrosomal protein 131)
- CHMP4A (charged multivesicular body protein 4A)
- CEP120 (centrosomal protein 120)
- NAT10 (N-acetyltransferase 10)
- FBXW5 (F-box and WD repeat domain containing 5)
- PKHD1 (PKHD1 ciliary IPT domain containing fibrocystin/polyductin)
- RAB6C (RAB6C, member RAS oncogene family)
- CHMP1A (charged multivesicular body protein 1A)
- SPICE1 (spindle and centriole associated protein 1)
- CPAP (centrosome assembly and centriole elongation protein)
- CEP295NL (CEP295 N-terminal like)
- PLK2 (polo like kinase 2)
- CHMP2B (charged multivesicular body protein 2B)
- TMEM67 (transmembrane protein 67)
- CHMP4C (charged multivesicular body protein 4C)
- CHMP1B (charged multivesicular body protein 1B)
- VPS4B (vacuolar protein sorting 4 homolog B)
- PDCD6IP (programmed cell death 6 interacting protein)
- ALMS1 (ALMS1 centrosome and basal body associated protein)
- C10orf90 (chromosome 10 open reading frame 90)
- CHMP2A (charged multivesicular body protein 2A)
- CEP76 (centrosomal protein 76)
- CEP295 (centrosomal protein 295)
- SIRT1 (sirtuin 1)
- CCNF (cyclin F)
- XRCC3 (X-ray repair cross complementing 3)
- CHMP5 (charged multivesicular body protein 5)
- CHMP3 (charged multivesicular body protein 3)
- NPM1 (nucleophosmin 1)
- CENATAC (centrosomal AT-AC splicing factor)
- STIL (STIL centriolar assembly protein)
- GEN1 (GEN1 structure-specific endonuclease)
